Transcription factor: ESX1 (ESX homeobox 1)
Species: Homo sapiens
Database: ChEA3 tissue library, ovary
Content: genes co-expressed with the factor in samples of this tissue

Co-expressed genes (300):
IGFBPL1, PRDM13, GABRA5, LA16C-349E11.1, CATSPERZ, NKX2-1, RPL41P2, HSPB2, SFTA3, GS1-184P14.2, RP11-34P1.2, GNGT2, GALC, MED15P5, COX6A1P2, TRIM58, LY6K, COCH, ZNF714, RAP1GAP2, OTOP2, OXTR, NEFH, MICOS10P3, SOX1,
NLRP10, AP000936.1, CTPS1, RHOBTB3, PPME1, NEFHP1, LIMA1, RP11-82H13.2, RPL23AP97, ELOVL2, PSMA2P3, BARHL2, XAGE1B, UBE2J1, PM20D2, DUXAP6, PSG9, HSPA9P1, RPL36AP15, TCP11, SEMA3D, MAEA, NPW, ZYX, AL008723.1,
BUB1, FHL2, OR2T8, CTD-2054N24.1, RPRML, AD000091.3, ANKRD63, PLEKHG4, AMOTL2, HMGN2P6, PSPC1P2, KRTAP6-3, CLIC4P3, RP11-566K19.5, RP11-45P15.2, CTB-152G17.5, GTF2IP14, CTD-2073O6.1, KRI1, SSTR5, TSKS, BEND3P1, NOS2P2, RASIP1, RP11-187C18.4,
RP5-1009N12.1, UBE2G1, BEX1, ANK1, CDK2, HASPIN, FDX1P1, VENTXP7, TUBB4AP1, GKN1, IL18, TMEM185B, TMA16P1, RP11-561N12.6, MED15P8, HMGB3P13, STAG3, ACTN1, SNX18P4, SLC7A6, HPCA, LLNLR-271C9.1, AC091654.7, FABP5P7, GALNT16,
NETO2, PRPF19P1, SNRPFP1, DUXAP4, NFE2L3P1, EPS15P1, HNRNPA1P8, HS3ST3A1, IRS4, CORO1C, CRY1, MPRIP, HIGD1AP1, NKX3-2, SACK1G, KRT18P47, OR10A6, C9orf40, FMN2, EPHB1, RP11-498M14.1, RP11-654E17.2, KRTAP20-4, FAM90A6P, HBQ1,
HNRNPF, VN1R82P, MAGEA10, RP11-85G20.2, SERPINB7, MBIP, IL36R, RHEBL1, CTC-523E23.10, PRC1, RP11-673E1.3, CCNB2, RITA1, NACA3P, MEIOC, MYO1C, ACTR3P2, RP11-365O16.1, LAYN, RP11-761N21.2, SMPD4, RCC1, RP11-345J13.1, PXN, RFLNB,
HMSD, ANKRD20A10P, SYNCRIP, IQSEC3, GLRXP3, PSME3, LEF1, RP11-793I11.1, NXPH4, FAM241B, RNF145, IZUMO1, RP4-641G12.4, HMGN1P35, GNPATP, GEMIN4, RARRES2P6, UHRF1, ARHGAP1, DNAAF19, MED22, MAFA, GINS3, RPP25, RP11-215A19.2,
RP11-79P5.3, NCAPG2, PPIAP3, CLIC4, HMGA1, SOHLH1, EZH2, PRB1, PPIAP9, PRPF8, TYMS, CTD-3107M8.2, KHSRP, SH3BP1, RBM24, MTCO3P42, EEF1A1P6, ZNF431, MYL6P1, CEACAMP5, CFL2, TP53AIP1, CSH2, NDN, AL358852.1,
UNG, GOLGA8VP, INPP4B, PA2G4, CTC-455F18.3, SLC25A24P1, DEF6, UCHL1, SLC25A3, STEAP1B, MKRN2, MRGPRF, STK36, FAM187A, CHRAC1, HSPE1P3, B4GALNT1, RPS6P22, SEPTIN10, MRPS9, MCAM, QRFPR, PWP1, FSD1, FBXL6,
OR52E7P, HSP90AA1, PIGW, RAD18, RP11-192N10.2, CS, COTL1P2, CAVIN2, FIMP1, DPH3, CCDC177, ARL17A, ADARB1, RPA1, GTF3C4, FGFR3, SOWAHC, JPH1, RASGEF1C, GTPBP4, RAPSN, RP11-726G23.10, PRR11, TMEM161BP1, RP1-273G13.1,
SMIM13, NRK, DBF4, TSPYL5, WNT3, MTHFD1, SDR42E1, PPT2, PRSS21, NCOR1P2, VCX, NUP93, PKMYT1, CGAS, XAGE1A, RPS3AP30, PRPS1, SLC17A9, DPH1, CDC7, LSM3P5, WDR46, CTA-85E5.6, AC254952.1, EIF4A1P5,
LINC00265-2P, XXBAC-BCX105D18.9, UTP4, EXOSC9, RANP1, SPRTN, TK1, MEI1, PRMT5, GVINP2, FUBP3, PRDM12, LDOC1, GAPDHS, SLC52A2, RBM17, RP11-336N8.1, PLAC8, EEF1A1P1, GABRG3, RP1-186E20.1, TIMM44, RP11-45P22.2, SHPK, ANKRD13A
